# zinc efflux transmembrane transporter activity

Organism: Danio rerio
Source: Gene Ontology annotations
Aspect: molecular function
Evidence codes: ISS sequence or structural similarity

Enables the transfer of a zinc ion or zinc ions from the inside of the cell to the outside of the cell across a membrane.

Genes annotated directly (1):
- slc39a9 (solute carrier family 39 member 9): enables, ISS

Identifier: GO:0022883
Synonyms: zinc efflux permease activity
Parent terms: is a zinc ion transmembrane transporter activity; is a monoatomic cation efflux transmembrane transporter activity
